# Lipid and atherosclerosis (part 2 of 2)

Organism: Homo sapiens
Source: miEAA, KEGG mature

microRNAs, continued:
hsa-miR-4723-3p, hsa-miR-4723-5p, hsa-miR-4724-3p, hsa-miR-4724-5p, hsa-miR-4725-3p, hsa-miR-4725-5p, hsa-miR-4726-3p, hsa-miR-4726-5p, hsa-miR-4728-5p, hsa-miR-4729, hsa-miR-4731-3p, hsa-miR-4731-5p, hsa-miR-4732-5p, hsa-miR-4733-3p, hsa-miR-4733-5p, hsa-miR-4734, hsa-miR-4735-3p, hsa-miR-4735-5p, hsa-miR-4736, hsa-miR-4738-3p, hsa-miR-4739, hsa-miR-4740-3p, hsa-miR-4741, hsa-miR-4742-3p, hsa-miR-4742-5p,
hsa-miR-4743-3p, hsa-miR-4743-5p, hsa-miR-4744, hsa-miR-4745-5p, hsa-miR-4747-5p, hsa-miR-4749-3p, hsa-miR-4752, hsa-miR-4753-3p, hsa-miR-4753-5p, hsa-miR-4755-3p, hsa-miR-4755-5p, hsa-miR-4756-3p, hsa-miR-4756-5p, hsa-miR-4757-3p, hsa-miR-4757-5p, hsa-miR-4758-3p, hsa-miR-4758-5p, hsa-miR-4760-3p, hsa-miR-4761-3p, hsa-miR-4761-5p, hsa-miR-4762-5p, hsa-miR-4763-3p, hsa-miR-4764-5p, hsa-miR-4765, hsa-miR-4768-3p,
hsa-miR-4768-5p, hsa-miR-4769-3p, hsa-miR-4770, hsa-miR-4772-3p, hsa-miR-4773, hsa-miR-4774-3p, hsa-miR-4774-5p, hsa-miR-4775, hsa-miR-4776-3p, hsa-miR-4776-5p, hsa-miR-4777-3p, hsa-miR-4777-5p, hsa-miR-4778-3p, hsa-miR-4778-5p, hsa-miR-4779, hsa-miR-4780, hsa-miR-4781-3p, hsa-miR-4783-5p, hsa-miR-4784, hsa-miR-4786-3p, hsa-miR-4786-5p, hsa-miR-4787-3p, hsa-miR-4787-5p, hsa-miR-4789-3p, hsa-miR-4789-5p,
hsa-miR-4790-3p, hsa-miR-4791, hsa-miR-4793-3p, hsa-miR-4793-5p, hsa-miR-4794, hsa-miR-4795-3p, hsa-miR-4795-5p, hsa-miR-4796-3p, hsa-miR-4797-5p, hsa-miR-4798-3p, hsa-miR-4799-5p, hsa-miR-4801, hsa-miR-4802-3p, hsa-miR-4803, hsa-miR-4804-3p, hsa-miR-4804-5p, hsa-miR-483-3p, hsa-miR-483-5p, hsa-miR-484, hsa-miR-485-3p, hsa-miR-485-5p, hsa-miR-486-3p, hsa-miR-486-5p, hsa-miR-487a-3p, hsa-miR-487a-5p,
hsa-miR-487b-3p, hsa-miR-487b-5p, hsa-miR-488-5p, hsa-miR-489-3p, hsa-miR-490-3p, hsa-miR-490-5p, hsa-miR-491-5p, hsa-miR-492, hsa-miR-493-3p, hsa-miR-493-5p, hsa-miR-494-3p, hsa-miR-494-5p, hsa-miR-495-3p, hsa-miR-495-5p, hsa-miR-496, hsa-miR-497-3p, hsa-miR-497-5p, hsa-miR-498-5p, hsa-miR-499a-3p, hsa-miR-499a-5p, hsa-miR-499b-3p, hsa-miR-499b-5p, hsa-miR-5000-3p, hsa-miR-5000-5p, hsa-miR-5001-3p,
hsa-miR-5001-5p, hsa-miR-5002-3p, hsa-miR-5002-5p, hsa-miR-5003-3p, hsa-miR-5003-5p, hsa-miR-5006-3p, hsa-miR-5006-5p, hsa-miR-5007-3p, hsa-miR-5007-5p, hsa-miR-5008-5p, hsa-miR-5009-3p, hsa-miR-500a-3p, hsa-miR-500b-3p, hsa-miR-500b-5p, hsa-miR-501-3p, hsa-miR-501-5p, hsa-miR-5010-3p, hsa-miR-5010-5p, hsa-miR-5011-3p, hsa-miR-5011-5p, hsa-miR-502-3p, hsa-miR-502-5p, hsa-miR-503-3p, hsa-miR-503-5p, hsa-miR-504-3p,
hsa-miR-504-5p, hsa-miR-505-3p, hsa-miR-505-5p, hsa-miR-506-5p, hsa-miR-507, hsa-miR-508-3p, hsa-miR-508-5p, hsa-miR-5088-3p, hsa-miR-5088-5p, hsa-miR-5089-3p, hsa-miR-5089-5p, hsa-miR-509-3-5p, hsa-miR-509-5p, hsa-miR-5092, hsa-miR-5093, hsa-miR-5094, hsa-miR-510-3p, hsa-miR-510-5p, hsa-miR-511-3p, hsa-miR-512-3p, hsa-miR-512-5p, hsa-miR-513a-3p, hsa-miR-513a-5p, hsa-miR-513b-3p, hsa-miR-513b-5p,
hsa-miR-513c-3p, hsa-miR-513c-5p, hsa-miR-514a-3p, hsa-miR-514a-5p, hsa-miR-514b-3p, hsa-miR-514b-5p, hsa-miR-515-3p, hsa-miR-515-5p, hsa-miR-516b-5p, hsa-miR-517-5p, hsa-miR-5186, hsa-miR-5187-5p, hsa-miR-5189-3p, hsa-miR-5189-5p, hsa-miR-518a-5p, hsa-miR-518b, hsa-miR-518c-3p, hsa-miR-518c-5p, hsa-miR-518d-5p, hsa-miR-518e-5p, hsa-miR-518f-3p, hsa-miR-518f-5p, hsa-miR-5190, hsa-miR-5191, hsa-miR-5192,
hsa-miR-5193, hsa-miR-5194, hsa-miR-5195-5p, hsa-miR-5196-3p, hsa-miR-5196-5p, hsa-miR-5197-3p, hsa-miR-5197-5p, hsa-miR-519a-3p, hsa-miR-519a-5p, hsa-miR-519b-3p, hsa-miR-519b-5p, hsa-miR-519c-3p, hsa-miR-519c-5p, hsa-miR-519d-3p, hsa-miR-519d-5p, hsa-miR-519e-3p, hsa-miR-519e-5p, hsa-miR-520a-3p, hsa-miR-520a-5p, hsa-miR-520b-3p, hsa-miR-520c-3p, hsa-miR-520c-5p, hsa-miR-520d-3p, hsa-miR-520d-5p, hsa-miR-520e-3p,
hsa-miR-520f-3p, hsa-miR-520g-3p, hsa-miR-520g-5p, hsa-miR-520h, hsa-miR-522-5p, hsa-miR-523-5p, hsa-miR-524-3p, hsa-miR-524-5p, hsa-miR-525-3p, hsa-miR-525-5p, hsa-miR-526a-5p, hsa-miR-526b-3p, hsa-miR-526b-5p, hsa-miR-527, hsa-miR-532-3p, hsa-miR-532-5p, hsa-miR-539-3p, hsa-miR-539-5p, hsa-miR-541-3p, hsa-miR-541-5p, hsa-miR-542-3p, hsa-miR-543, hsa-miR-544a, hsa-miR-544b, hsa-miR-545-3p,
hsa-miR-548a-3p, hsa-miR-548a-5p, hsa-miR-548aa, hsa-miR-548ab, hsa-miR-548ac, hsa-miR-548ad-5p, hsa-miR-548ae-3p, hsa-miR-548ae-5p, hsa-miR-548ag, hsa-miR-548ah-3p, hsa-miR-548ah-5p, hsa-miR-548ai, hsa-miR-548aj-3p, hsa-miR-548aj-5p, hsa-miR-548ak, hsa-miR-548am-3p, hsa-miR-548am-5p, hsa-miR-548an, hsa-miR-548ap-3p, hsa-miR-548ap-5p, hsa-miR-548aq-3p, hsa-miR-548aq-5p, hsa-miR-548ar-3p, hsa-miR-548ar-5p, hsa-miR-548as-3p,
hsa-miR-548as-5p, hsa-miR-548au-3p, hsa-miR-548au-5p, hsa-miR-548av-5p, hsa-miR-548aw, hsa-miR-548ay-5p, hsa-miR-548az-3p, hsa-miR-548az-5p, hsa-miR-548b-3p, hsa-miR-548b-5p, hsa-miR-548ba, hsa-miR-548bb-3p, hsa-miR-548bb-5p, hsa-miR-548c-3p, hsa-miR-548c-5p, hsa-miR-548d-3p, hsa-miR-548d-5p, hsa-miR-548e-3p, hsa-miR-548e-5p, hsa-miR-548f-3p, hsa-miR-548f-5p, hsa-miR-548g-3p, hsa-miR-548g-5p, hsa-miR-548h-3p, hsa-miR-548h-5p,
hsa-miR-548i, hsa-miR-548j-3p, hsa-miR-548j-5p, hsa-miR-548k, hsa-miR-548l, hsa-miR-548m, hsa-miR-548n, hsa-miR-548o-5p, hsa-miR-548p, hsa-miR-548s, hsa-miR-548t-3p, hsa-miR-548t-5p, hsa-miR-548u, hsa-miR-548v, hsa-miR-548w, hsa-miR-548x-3p, hsa-miR-548x-5p, hsa-miR-548y, hsa-miR-548z, hsa-miR-550a-3p, hsa-miR-550b-2-5p, hsa-miR-551b-5p, hsa-miR-552-3p, hsa-miR-552-5p, hsa-miR-557,
hsa-miR-5571-3p, hsa-miR-5571-5p, hsa-miR-5572, hsa-miR-5579-5p, hsa-miR-558, hsa-miR-5580-3p, hsa-miR-5581-3p, hsa-miR-5581-5p, hsa-miR-5582-3p, hsa-miR-5582-5p, hsa-miR-5583-3p, hsa-miR-5585-3p, hsa-miR-5586-3p, hsa-miR-5586-5p, hsa-miR-5587-3p, hsa-miR-5587-5p, hsa-miR-5588-3p, hsa-miR-5589-3p, hsa-miR-5589-5p, hsa-miR-559, hsa-miR-5590-3p, hsa-miR-5590-5p, hsa-miR-5591-3p, hsa-miR-5591-5p, hsa-miR-561-3p,
hsa-miR-561-5p, hsa-miR-562, hsa-miR-564, hsa-miR-567, hsa-miR-568, hsa-miR-5680, hsa-miR-5681a, hsa-miR-5681b, hsa-miR-5682, hsa-miR-5683, hsa-miR-5684, hsa-miR-5685, hsa-miR-5688, hsa-miR-5689, hsa-miR-569, hsa-miR-5690, hsa-miR-5692a, hsa-miR-5692b, hsa-miR-5692c, hsa-miR-5693, hsa-miR-5694, hsa-miR-5695, hsa-miR-5696, hsa-miR-5697, hsa-miR-5698,
hsa-miR-5699-5p, hsa-miR-570-3p, hsa-miR-570-5p, hsa-miR-5700, hsa-miR-5702, hsa-miR-5703, hsa-miR-571, hsa-miR-573, hsa-miR-574-3p, hsa-miR-574-5p, hsa-miR-575, hsa-miR-576-5p, hsa-miR-577, hsa-miR-578, hsa-miR-5787, hsa-miR-579-3p, hsa-miR-580-3p, hsa-miR-582-5p, hsa-miR-583, hsa-miR-584-5p, hsa-miR-585-3p, hsa-miR-585-5p, hsa-miR-586, hsa-miR-587, hsa-miR-588,
hsa-miR-589-3p, hsa-miR-590-3p, hsa-miR-590-5p, hsa-miR-591, hsa-miR-592, hsa-miR-593-3p, hsa-miR-593-5p, hsa-miR-595, hsa-miR-596, hsa-miR-597-5p, hsa-miR-598-3p, hsa-miR-599, hsa-miR-600, hsa-miR-603, hsa-miR-605-3p, hsa-miR-605-5p, hsa-miR-607, hsa-miR-6072, hsa-miR-6073, hsa-miR-6074, hsa-miR-6076, hsa-miR-6077, hsa-miR-6078, hsa-miR-6079, hsa-miR-608,
hsa-miR-6080, hsa-miR-6081, hsa-miR-6083, hsa-miR-6084, hsa-miR-6085, hsa-miR-6086, hsa-miR-6088, hsa-miR-6089, hsa-miR-6090, hsa-miR-610, hsa-miR-612, hsa-miR-6124, hsa-miR-6125, hsa-miR-6127, hsa-miR-6129, hsa-miR-613, hsa-miR-6130, hsa-miR-6131, hsa-miR-6132, hsa-miR-6133, hsa-miR-6134, hsa-miR-614, hsa-miR-615-3p, hsa-miR-616-5p, hsa-miR-6165,
hsa-miR-618, hsa-miR-619-3p, hsa-miR-619-5p, hsa-miR-620, hsa-miR-622, hsa-miR-623, hsa-miR-624-3p, hsa-miR-624-5p, hsa-miR-625-3p, hsa-miR-625-5p, hsa-miR-626, hsa-miR-627-3p, hsa-miR-627-5p, hsa-miR-628-5p, hsa-miR-629-3p, hsa-miR-630, hsa-miR-632, hsa-miR-633, hsa-miR-634, hsa-miR-635, hsa-miR-636, hsa-miR-637, hsa-miR-638, hsa-miR-640, hsa-miR-641,
hsa-miR-642a-3p, hsa-miR-642a-5p, hsa-miR-642b-3p, hsa-miR-642b-5p, hsa-miR-643, hsa-miR-644a, hsa-miR-646, hsa-miR-647, hsa-miR-648, hsa-miR-649, hsa-miR-6499-3p, hsa-miR-6499-5p, hsa-miR-650, hsa-miR-6500-3p, hsa-miR-6501-5p, hsa-miR-6502-3p, hsa-miR-6503-3p, hsa-miR-6503-5p, hsa-miR-6504-3p, hsa-miR-6505-5p, hsa-miR-6506-5p, hsa-miR-6507-3p, hsa-miR-6508-3p, hsa-miR-6508-5p, hsa-miR-6509-3p,
hsa-miR-6509-5p, hsa-miR-651-3p, hsa-miR-651-5p, hsa-miR-6510-5p, hsa-miR-6511a-3p, hsa-miR-6511a-5p, hsa-miR-6511b-3p, hsa-miR-6511b-5p, hsa-miR-6512-3p, hsa-miR-6512-5p, hsa-miR-6513-3p, hsa-miR-6513-5p, hsa-miR-6514-3p, hsa-miR-6515-3p, hsa-miR-6516-3p, hsa-miR-6516-5p, hsa-miR-652-3p, hsa-miR-653-5p, hsa-miR-654-3p, hsa-miR-654-5p, hsa-miR-655-3p, hsa-miR-655-5p, hsa-miR-656-3p, hsa-miR-658, hsa-miR-659-3p,
hsa-miR-660-3p, hsa-miR-661, hsa-miR-662, hsa-miR-663a, hsa-miR-664a-3p, hsa-miR-664a-5p, hsa-miR-664b-3p, hsa-miR-665, hsa-miR-668-3p, hsa-miR-670-3p, hsa-miR-671-5p, hsa-miR-6715a-3p, hsa-miR-6715b-3p, hsa-miR-6715b-5p, hsa-miR-6716-5p, hsa-miR-6717-5p, hsa-miR-6720-5p, hsa-miR-6721-5p, hsa-miR-6722-3p, hsa-miR-6722-5p, hsa-miR-6726-5p, hsa-miR-6727-3p, hsa-miR-6728-3p, hsa-miR-6728-5p, hsa-miR-6729-5p,
hsa-miR-6730-3p, hsa-miR-6730-5p, hsa-miR-6731-3p, hsa-miR-6731-5p, hsa-miR-6732-5p, hsa-miR-6733-3p, hsa-miR-6734-3p, hsa-miR-6734-5p, hsa-miR-6735-3p, hsa-miR-6735-5p, hsa-miR-6736-3p, hsa-miR-6736-5p, hsa-miR-6737-5p, hsa-miR-6738-5p, hsa-miR-6739-3p, hsa-miR-6741-3p, hsa-miR-6741-5p, hsa-miR-6742-3p, hsa-miR-6742-5p, hsa-miR-6743-3p, hsa-miR-6743-5p, hsa-miR-6744-3p, hsa-miR-6745, hsa-miR-6746-5p, hsa-miR-6747-3p,
hsa-miR-6747-5p, hsa-miR-6748-3p, hsa-miR-6748-5p, hsa-miR-6749-3p, hsa-miR-6749-5p, hsa-miR-6750-5p, hsa-miR-6751-5p, hsa-miR-6752-3p, hsa-miR-6752-5p, hsa-miR-6753-5p, hsa-miR-6754-3p, hsa-miR-6754-5p, hsa-miR-6755-3p, hsa-miR-6755-5p, hsa-miR-6756-3p, hsa-miR-6756-5p, hsa-miR-6757-3p, hsa-miR-6757-5p, hsa-miR-6758-3p, hsa-miR-6758-5p, hsa-miR-6759-3p, hsa-miR-676-3p, hsa-miR-676-5p, hsa-miR-6760-3p, hsa-miR-6760-5p,
hsa-miR-6761-5p, hsa-miR-6762-3p, hsa-miR-6762-5p, hsa-miR-6763-3p, hsa-miR-6763-5p, hsa-miR-6764-3p, hsa-miR-6764-5p, hsa-miR-6765-3p, hsa-miR-6765-5p, hsa-miR-6766-5p, hsa-miR-6768-3p, hsa-miR-6768-5p, hsa-miR-6769a-3p, hsa-miR-6769a-5p, hsa-miR-6769b-3p, hsa-miR-6769b-5p, hsa-miR-6770-3p, hsa-miR-6770-5p, hsa-miR-6771-3p, hsa-miR-6771-5p, hsa-miR-6773-3p, hsa-miR-6774-5p, hsa-miR-6776-3p, hsa-miR-6776-5p, hsa-miR-6777-3p,
hsa-miR-6777-5p, hsa-miR-6778-3p, hsa-miR-6778-5p, hsa-miR-6779-3p, hsa-miR-6779-5p, hsa-miR-6780a-5p, hsa-miR-6780b-3p, hsa-miR-6780b-5p, hsa-miR-6781-3p, hsa-miR-6781-5p, hsa-miR-6782-3p, hsa-miR-6782-5p, hsa-miR-6783-3p, hsa-miR-6783-5p, hsa-miR-6784-3p, hsa-miR-6784-5p, hsa-miR-6785-3p, hsa-miR-6785-5p, hsa-miR-6786-3p, hsa-miR-6786-5p, hsa-miR-6787-3p, hsa-miR-6787-5p, hsa-miR-6788-3p, hsa-miR-6788-5p, hsa-miR-6789-3p,
hsa-miR-6789-5p, hsa-miR-6790-3p, hsa-miR-6791-3p, hsa-miR-6791-5p, hsa-miR-6792-3p, hsa-miR-6792-5p, hsa-miR-6794-3p, hsa-miR-6794-5p, hsa-miR-6795-3p, hsa-miR-6795-5p, hsa-miR-6797-3p, hsa-miR-6797-5p, hsa-miR-6798-3p, hsa-miR-6798-5p, hsa-miR-6799-3p, hsa-miR-6799-5p, hsa-miR-6800-3p, hsa-miR-6801-3p, hsa-miR-6803-5p, hsa-miR-6804-3p, hsa-miR-6804-5p, hsa-miR-6805-5p, hsa-miR-6806-3p, hsa-miR-6807-3p, hsa-miR-6807-5p,
hsa-miR-6808-3p, hsa-miR-6808-5p, hsa-miR-6809-3p, hsa-miR-6810-3p, hsa-miR-6810-5p, hsa-miR-6811-3p, hsa-miR-6811-5p, hsa-miR-6812-3p, hsa-miR-6812-5p, hsa-miR-6813-5p, hsa-miR-6814-5p, hsa-miR-6815-5p, hsa-miR-6816-3p, hsa-miR-6816-5p, hsa-miR-6817-3p, hsa-miR-6817-5p, hsa-miR-6818-3p, hsa-miR-6818-5p, hsa-miR-6819-3p, hsa-miR-6819-5p, hsa-miR-6820-3p, hsa-miR-6821-3p, hsa-miR-6821-5p, hsa-miR-6822-5p, hsa-miR-6824-3p,
hsa-miR-6824-5p, hsa-miR-6825-5p, hsa-miR-6826-3p, hsa-miR-6826-5p, hsa-miR-6827-3p, hsa-miR-6827-5p, hsa-miR-6828-3p, hsa-miR-6828-5p, hsa-miR-6829-3p, hsa-miR-6829-5p, hsa-miR-6830-5p, hsa-miR-6831-3p, hsa-miR-6831-5p, hsa-miR-6832-3p, hsa-miR-6832-5p, hsa-miR-6833-3p, hsa-miR-6833-5p, hsa-miR-6834-5p, hsa-miR-6835-3p, hsa-miR-6835-5p, hsa-miR-6836-3p, hsa-miR-6836-5p, hsa-miR-6837-3p, hsa-miR-6837-5p, hsa-miR-6838-3p,
hsa-miR-6838-5p, hsa-miR-6839-3p, hsa-miR-6840-3p, hsa-miR-6840-5p, hsa-miR-6841-3p, hsa-miR-6841-5p, hsa-miR-6842-3p, hsa-miR-6842-5p, hsa-miR-6843-3p, hsa-miR-6844, hsa-miR-6845-3p, hsa-miR-6845-5p, hsa-miR-6846-3p, hsa-miR-6846-5p, hsa-miR-6847-3p, hsa-miR-6847-5p, hsa-miR-6848-3p, hsa-miR-6848-5p, hsa-miR-6849-3p, hsa-miR-6849-5p, hsa-miR-6851-3p, hsa-miR-6851-5p, hsa-miR-6852-5p, hsa-miR-6853-5p, hsa-miR-6854-3p,
hsa-miR-6854-5p, hsa-miR-6855-3p, hsa-miR-6855-5p, hsa-miR-6856-3p, hsa-miR-6856-5p, hsa-miR-6857-3p, hsa-miR-6857-5p, hsa-miR-6858-3p, hsa-miR-6858-5p, hsa-miR-6859-3p, hsa-miR-6859-5p, hsa-miR-6860, hsa-miR-6861-3p, hsa-miR-6861-5p, hsa-miR-6862-3p, hsa-miR-6862-5p, hsa-miR-6864-3p, hsa-miR-6865-3p, hsa-miR-6865-5p, hsa-miR-6866-3p, hsa-miR-6866-5p, hsa-miR-6867-3p, hsa-miR-6867-5p, hsa-miR-6868-3p, hsa-miR-6869-5p,
hsa-miR-6870-5p, hsa-miR-6871-3p, hsa-miR-6871-5p, hsa-miR-6872-3p, hsa-miR-6873-3p, hsa-miR-6873-5p, hsa-miR-6875-3p, hsa-miR-6876-3p, hsa-miR-6876-5p, hsa-miR-6877-3p, hsa-miR-6877-5p, hsa-miR-6878-3p, hsa-miR-6878-5p, hsa-miR-6879-5p, hsa-miR-6880-3p, hsa-miR-6880-5p, hsa-miR-6881-3p, hsa-miR-6881-5p, hsa-miR-6882-5p, hsa-miR-6883-3p, hsa-miR-6883-5p, hsa-miR-6884-5p, hsa-miR-6885-3p, hsa-miR-6885-5p, hsa-miR-6886-3p,
hsa-miR-6886-5p, hsa-miR-6887-3p, hsa-miR-6887-5p, hsa-miR-6888-3p, hsa-miR-6888-5p, hsa-miR-6890-3p, hsa-miR-6890-5p, hsa-miR-6891-3p, hsa-miR-6891-5p, hsa-miR-6892-3p, hsa-miR-6892-5p, hsa-miR-6893-3p, hsa-miR-6893-5p, hsa-miR-6894-3p, hsa-miR-6894-5p, hsa-miR-6895-3p, hsa-miR-7-1-3p, hsa-miR-7-2-3p, hsa-miR-7-5p, hsa-miR-708-3p, hsa-miR-708-5p, hsa-miR-7106-5p, hsa-miR-7107-5p, hsa-miR-7109-3p, hsa-miR-7110-3p,
hsa-miR-7110-5p, hsa-miR-7111-3p, hsa-miR-7111-5p, hsa-miR-7112-3p, hsa-miR-7113-3p, hsa-miR-7113-5p, hsa-miR-7114-3p, hsa-miR-7114-5p, hsa-miR-7150, hsa-miR-7151-3p, hsa-miR-7151-5p, hsa-miR-7152-3p, hsa-miR-7152-5p, hsa-miR-7153-3p, hsa-miR-7154-3p, hsa-miR-7154-5p, hsa-miR-7156-5p, hsa-miR-7157-5p, hsa-miR-7158-3p, hsa-miR-7158-5p, hsa-miR-7159-3p, hsa-miR-7159-5p, hsa-miR-7160-5p, hsa-miR-7161-5p, hsa-miR-7162-3p,
hsa-miR-744-3p, hsa-miR-744-5p, hsa-miR-7515, hsa-miR-759, hsa-miR-760, hsa-miR-761, hsa-miR-762, hsa-miR-764, hsa-miR-765, hsa-miR-766-3p, hsa-miR-766-5p, hsa-miR-767-3p, hsa-miR-767-5p, hsa-miR-769-3p, hsa-miR-769-5p, hsa-miR-770-5p, hsa-miR-7702, hsa-miR-7703, hsa-miR-7704, hsa-miR-7706, hsa-miR-7843-5p, hsa-miR-7845-5p, hsa-miR-7847-3p, hsa-miR-7849-3p, hsa-miR-7851-3p,
hsa-miR-7853-5p, hsa-miR-7854-3p, hsa-miR-7855-5p, hsa-miR-7856-5p, hsa-miR-7973, hsa-miR-7975, hsa-miR-7977, hsa-miR-802, hsa-miR-8052, hsa-miR-8053, hsa-miR-8054, hsa-miR-8055, hsa-miR-8056, hsa-miR-8057, hsa-miR-8059, hsa-miR-8060, hsa-miR-8062, hsa-miR-8063, hsa-miR-8064, hsa-miR-8067, hsa-miR-8068, hsa-miR-8071, hsa-miR-8072, hsa-miR-8073, hsa-miR-8077,
hsa-miR-8079, hsa-miR-8080, hsa-miR-8081, hsa-miR-8082, hsa-miR-8083, hsa-miR-8084, hsa-miR-8085, hsa-miR-8086, hsa-miR-8088, hsa-miR-8485, hsa-miR-873-3p, hsa-miR-873-5p, hsa-miR-874-3p, hsa-miR-875-3p, hsa-miR-875-5p, hsa-miR-876-5p, hsa-miR-877-3p, hsa-miR-877-5p, hsa-miR-885-5p, hsa-miR-887-3p, hsa-miR-888-3p, hsa-miR-888-5p, hsa-miR-889-3p, hsa-miR-889-5p, hsa-miR-890,
hsa-miR-891a-3p, hsa-miR-891a-5p, hsa-miR-891b, hsa-miR-892a, hsa-miR-892b, hsa-miR-892c-3p, hsa-miR-892c-5p, hsa-miR-9-3p, hsa-miR-9-5p, hsa-miR-920, hsa-miR-922, hsa-miR-924, hsa-miR-92a-1-5p, hsa-miR-92a-2-5p, hsa-miR-92a-3p, hsa-miR-92b-3p, hsa-miR-92b-5p, hsa-miR-93-3p, hsa-miR-93-5p, hsa-miR-933, hsa-miR-935, hsa-miR-936, hsa-miR-937-5p, hsa-miR-938, hsa-miR-939-3p,
hsa-miR-939-5p, hsa-miR-940, hsa-miR-941, hsa-miR-942-3p, hsa-miR-942-5p, hsa-miR-943, hsa-miR-944, hsa-miR-95-5p, hsa-miR-9500, hsa-miR-96-3p, hsa-miR-96-5p, hsa-miR-98-3p, hsa-miR-98-5p, hsa-miR-99a-5p, hsa-miR-99b-3p
